Set: MP_ABNORMAL_LATERAL_GANGLIONIC_EMINENCE_MORPHOLOGY
Species: Mus musculus
Database: MSigDB 2026.2.Mm, Mammalian Phenotype Ontology
Description: any structural anomaly of a distinct elevation of a transient proliferating cell mass of the fetal subventricular zone; this mass contributes most of its cells to the striatum; however, neocortex, thalamus, septum and olfactory bulb neurons are also partly derived from the LGE
Exact source: MP:0004277

Members (11):
- Arid1b (AT-rich interaction domain 1B)
- Ebf1 (early B cell factor 1)
- Gsx2 (GS homeobox 2)
- Id4 (inhibitor of DNA binding 4)
- Ift88 (intraflagellar transport 88)
- Nosip (nitric oxide synthase interacting protein)
- Nr2e1 (nuclear receptor subfamily 2, group E, member 1)
- Prdm15 (PR domain containing 15)
- Psen1 (presenilin 1)
- Vax1 (ventral anterior homeobox 1)
- Wdfy3 (WD repeat and FYVE domain containing 3)
